# PMC8390679-41467 2021 25186 MOESM5 ESM.xlsx-PBX3-Unnamed 3 PBX3

Organism: Homo sapiens
Source: Enrichr library Rummagene transcription factors
Set type: gene sets mined from supplementary tables of open-access papers
Resource: https://rummagene.com/

Genes (135):
- AATF (apoptosis antagonizing transcription factor)
- ACTB (actin beta)
- ACTG1 (actin gamma 1)
- ACTR1A (actin related protein 1A)
- ALDH2 (aldehyde dehydrogenase 2 family member)
- ALG12 (ALG12 alpha-1,6-mannosyltransferase)
- ANKRD9 (ankyrin repeat domain 9)
- AP2S1 (adaptor related protein complex 2 subunit sigma 1)
- ARHGAP29 (Rho GTPase activating protein 29)
- ARL6IP6 (ARF like GTPase 6 interacting protein 6)
- ARSI (arylsulfatase family member I)
- ATP1B3 (ATPase Na+/K+ transporting subunit beta 3)
- ATXN3 (ataxin 3)
- BACH1 (BTB domain and CNC homolog 1)
- BARX1 (BARX homeobox 1)
- BCLAF1 (BCL2 associated transcription factor 1)
- BRCA1 (BRCA1 DNA repair associated)
- C1QTNF6 (C1q and TNF related 6)
- CAP1 (cyclase associated actin cytoskeleton regulatory protein 1)
- CAPZA1 (capping actin protein of muscle Z-line subunit alpha 1)
- CCDC92 (coiled-coil domain containing 92)
- CCND3 (cyclin D3)
- CD81 (CD81 molecule)
- CDC25B (cell division cycle 25B)
- CDH11 (cadherin 11)
- CNP (2',3'-cyclic nucleotide 3' phosphodiesterase)
- CORO1B (coronin 1B)
- CRY1 (cryptochrome circadian regulator 1)
- CTDSP2 (CTD small phosphatase 2)
- DACH2 (dachshund family transcription factor 2)
- DSC1 (desmocollin 1)
- DUSP1 (dual specificity phosphatase 1)
- DYRK1A (dual specificity tyrosine phosphorylation regulated kinase 1A)
- EEF2KMT (eukaryotic elongation factor 2 lysine methyltransferase)
- EIF4A1 (eukaryotic translation initiation factor 4A1)
- ENDOD1 (endonuclease domain containing 1)
- FAM86B1 (family with sequence similarity 86 member B1 (gene/pseudogene))
- FAM86B2 (family with sequence similarity 86 member B2)
- FBXL3 (F-box and leucine rich repeat protein 3)
- FBXO33 (F-box protein 33)
- FH (fumarate hydratase)
- FLII (FLII actin remodeling protein)
- FLOT1 (flotillin 1)
- FMN1 (formin 1)
- G6PD (glucose-6-phosphate dehydrogenase)
- GLRX3 (glutaredoxin 3)
- GNAS (GNAS complex locus)
- GOLGA7 (golgin A7)
- H2AJ (H2A.J histone)
- HAND2 (heart and neural crest derivatives expressed 2)
- HGH1 (HGH1 cochaperone)
- HYAL1 (hyaluronidase 1)
- IER2 (immediate early response 2)
- IER5L (immediate early response 5 like)
- IGF2BP1 (insulin like growth factor 2 mRNA binding protein 1)
- IMPA1 (inositol monophosphatase 1)
- JDP2 (Jun dimerization protein 2)
- KCNMB4 (potassium calcium-activated channel subfamily M regulatory beta subunit 4)
- KIF1B (kinesin family member 1B)
- KLHL15 (kelch like family member 15)
- LACTB (lactamase beta)
- LAMTOR3 (late endosomal/lysosomal adaptor, MAPK and MTOR activator 3)
- LARP1B (La ribonucleoprotein 1B)
- LYPLAL1 (lysophospholipase like 1)
- MAP3K7 (mitogen-activated protein kinase kinase kinase 7)
- MEF2D (myocyte enhancer factor 2D)
- MORC2 (MORC family CW-type zinc finger 2)
- MRPL34 (mitochondrial ribosomal protein L34)
- MTMR14 (myotubularin related protein 14)
- NADK2 (NAD kinase 2, mitochondrial)
- NECTIN3 (nectin cell adhesion molecule 3)
- NINL (ninein like)
- NMT2 (N-myristoyltransferase 2)
- NQO2 (N-ribosyldihydronicotinamide:quinone dehydrogenase 2)
- NR1D2 (nuclear receptor subfamily 1 group D member 2)
- NUDT2 (nudix hydrolase 2)
- NUDT7 (nudix hydrolase 7)
- PEF1 (penta-EF-hand domain containing 1)
- PFN1 (profilin 1)
- PHTF2 (putative homeodomain transcription factor 2)
- PLD1 (phospholipase D1)
- POLR3H (RNA polymerase III subunit H)
- POLRMT (RNA polymerase mitochondrial)
- PPDPF (pancreatic progenitor cell differentiation and proliferation factor)
- PPP6R1 (protein phosphatase 6 regulatory subunit 1)
- RAPH1 (Ras association (RalGDS/AF-6) and pleckstrin homology domains 1)
- RASA3 (RAS p21 protein activator 3)
- RFK (riboflavin kinase)
- RHOBTB3 (Rho related BTB domain containing 3)
- RNF121 (ring finger protein 121)
- RNF144A (ring finger protein 144A)
- RNH1 (ribonuclease/angiogenin inhibitor 1)
- SCAF1 (SR-related CTD associated factor 1)
- SDAD1 (SDA1 domain containing 1)
- SHCBP1 (SHC binding and spindle associated 1)
- SLC25A30 (solute carrier family 25 member 30)
- SLC35E2A (solute carrier family 35 member E2A (pseudogene))
- SLC35E2B (solute carrier family 35 member E2B)
- SLC39A13 (solute carrier family 39 member 13)
- SNCG (synuclein gamma)
- SOAT1 (sterol O-acyltransferase 1)
- SOD2 (superoxide dismutase 2)
- SPEG (striated muscle enriched protein kinase)
- SS18L2 (SS18 like 2)
- ST8SIA2 (ST8 alpha-N-acetyl-neuraminide alpha-2,8-sialyltransferase 2)
- STARD3NL (STARD3 N-terminal like)
- STT3A (STT3 oligosaccharyltransferase complex catalytic subunit A)
- STUB1 (STIP1 homology and U-box containing protein 1)
- SZRD1 (SUZ RNA binding domain containing 1)
- TAGLN (transgelin)
- TCAF1 (TRPM8 channel associated factor 1)
- TCF25 (TCF25 ribosome quality control complex subunit)
- TGFB1 (transforming growth factor beta 1)
- TMEM120A (transmembrane protein 120A)
- TMEM38B (transmembrane protein 38B)
- TMSB10 (thymosin beta 10)
- TNPO1 (transportin 1)
- TOP1 (DNA topoisomerase I)
- TSHZ3 (teashirt zinc finger homeobox 3)
- TSPAN3 (tetraspanin 3)
- TTC4 (tetratricopeptide repeat domain 4)
- TUBA1C (tubulin alpha 1c)
- TWF2 (twinfilin actin binding protein 2)
- UHRF1 (ubiquitin like with PHD and ring finger domains 1)
- UNC5B (unc-5 netrin receptor B)
- VCF1 (VCP nuclear cofactor family member 1)
- VRK2 (VRK serine/threonine kinase 2)
- WDR1 (WD repeat domain 1)
- WDR5 (WD repeat domain 5)
- ZBTB40 (zinc finger and BTB domain containing 40)
- ZFPL1 (zinc finger protein like 1)
- ZHX1 (zinc fingers and homeoboxes 1)
- ZNF557 (zinc finger protein 557)
- ZNF558 (zinc finger protein 558)
- ZNF771 (zinc finger protein 771)

Study: PMC8390679
